Organism: Candida dubliniensis CD36
Source: Gene Ontology annotations
Aspect: molecular function
Evidence codes: IEA electronic annotation

Genes annotated directly (2):
- CEK2 (Cek2p): enables, IEA
- MKC1: enables, IEA

GO term: MAP kinase activity
Catalysis of the reaction: protein + ATP = protein phosphate + ADP. This reaction is the phosphorylation of proteins. Mitogen-activated protein kinase; a family of protein kinases that perform a crucial step in relaying signals from the plasma membrane to the nucleus. They are activated by a wide range of proliferation- or differentiation-inducing signals; activation is strong with agonists such as polypeptide growth factors and tumor-promoting phorbol esters, but weak (in most cell backgrounds) by stress stimuli.
Identifier: GO:0004707
Synonyms: ERK1; mitogen activated kinase activity
Parent terms: is a protein serine/threonine kinase activity
